Organism: Caenorhabditis elegans
Source: WormEnrichr library Coexpression Predicted GO Biological Process 2018
Set type: genes predicted for the term from their co-expression with genes already linked to it

Genes (59):
- cdc-14 (Tyrosine-protein phosphatase cdc-14)
- ani-1 (Anillin-like protein 1)
- top-2 (DNA topoisomerase 2 top-2)
- rict-1 (RICTOR_N domain-containing protein;Rapamycin-insensitive companion of mTOR domain-containing protein)
- npp-8 (Nucleoporin Nup133/Nup155-like C-terminal domain-containing protein;Nucleoporin Nup133/Nup155-like N-terminal domain-containing protein;Nucleoporin_N domain-containing protein)
- mes-4 (Histone-lysine N-methyltransferase mes-4)
- ekl-4 (DNA methyltransferase 1-associated protein 1)
- evl-18 (Cell division control protein 45 homolog)
- scc-3 (Cohesin subunit scc-3)
- emb-5 (Suppressor of Ty 6 homolog)
- ced-4 (Cell death protein 4)
- dcap-2 (m7GpppN-mRNA hydrolase dcap-2)
- kin-4 (non-specific serine/threonine protein kinase)
- ztf-8 (C2H2-type domain-containing protein)
- fcd-2 (FANCD2)
- unc-71 (Disintegrin and metalloproteinase domain-containing protein unc-71)
- unc-40 (Netrin receptor unc-40)
- ced-9 (Apoptosis regulator ced-9)
- pole-1 (DNA polymerase epsilon catalytic subunit)
- daf-18 (Phosphatidylinositol 3,4,5-trisphosphate 3-phosphatase and dual-specificity protein phosphatase daf-18)
- dpy-28 (Condensin complex subunit 1)
- cbp-1 (Protein cbp-1)
- vab-1 (Ephrin receptor 1)
- tam-1 (RING-type domain-containing protein)
- let-765 (Protein strawberry notch homolog)
- cfp-1 (CXXC-type zinc finger protein 1)
- pig-1 (Maternal embryonic leucine zipper kinase)
- set-16 (PHD-type domain-containing protein)
- let-526 (ARID domain-containing protein)
- unc-84 (Nuclear migration and anchoring protein unc-84)
- pola-1 (DNA polymerase)
- jmjd-2 (Lysine-specific demethylase 4)
- cyk-4 (Rac GTPase-activating protein 1)
- mtm-3 (Phosphatidylinositol-3,5-bisphosphate 3-phosphatase MTMR3)
- trr-1 (Transcription-associated protein 1)
- sur-2 (Mediator of RNA polymerase II transcription subunit 23)
- hmr-1 (Cadherin-related hmr-1)
- taf-2 (Transcription initiation factor TFIID subunit 2)
- dpy-27 (Chromosome condensation protein dpy-27)
- xpo-1 (Exportin-1 C-terminal domain-containing protein;Importin N-terminal domain-containing protein)
- prp-8 (Pre-mRNA-splicing factor 8 homolog)
- scc-1 (Sister chromatid cohesion protein 1)
- pbrm-1 (Bromo domain-containing protein;HMG box domain-containing protein)
- ubr-5 (E3 ubiquitin-protein ligase UBR5)
- wnk-1 (Serine/threonine-protein kinase WNK)
- hcp-6 (Condensin-2 complex subunit hcp-6)
- rbr-2 (Lysine-specific demethylase rbr-2)
- mbk-2 (Dual specificity tyrosine-phosphorylation-regulated kinase mbk-2)
- phf-10 (PHD finger protein 10;PHD-type domain-containing protein)
- cdl-1 (Histone RNA hairpin-binding protein)
- nyn-2 (Zc3h12a-like Ribonuclease NYN domain-containing protein)
- epc-1 (Enhancer of polycomb-like protein)
- sup-17 (Disintegrin and metalloproteinase domain-containing protein 10 homolog)
- let-418 (Protein let-418)
- asd-1 (RRM domain-containing protein)
- sin-3 (Paired amphipathic helix protein sin-3)
- csk-1 (Serine-threonine/tyrosine-protein kinase catalytic domain-containing protein;Tyrosine-protein kinase csk-1)
- cnt-2 (Arf-GAP with ANK repeat and PH domain-containing protein cnt-2)
- lat-1 (Latrophilin-like protein 1)

Gene set: phagocytosis, engulfment (GO:0006911)
